Organism: Sus scrofa
Source: Gene Ontology annotations
Aspect: molecular function
Evidence codes: IEA electronic annotation

Genes annotated directly (2):
- MCM8 (minichromosome maintenance 8 homologous recombination repair factor): enables, IEA
- MCM9 (minichromosome maintenance 9 homologous recombination repair factor): enables, IEA

GO term: MutLbeta complex binding
Binding to a MutLbeta mismatch repair complex.
Identifier: GO:0032406
Parent terms: is a mismatch repair complex binding
